# arthritis; diabetes, type 1; pregnancy loss, recurrent; juvenile arthritis; pemphigus; il-1ri

Organism: Homo sapiens
Source: Harmonizome dataset GAD Gene-Disease Associations
Set type: disease
Association: gene-disease associations curated from genetic association studies
Measurement: genetic association by data aggregation from genome-wide association and other genetic association studies

disease cluster belonging to disease group unknown (Genetic Association Database)

Genes (10):
- IFNG (interferon gamma)
- IL10 (interleukin 10)
- IL12A (interleukin 12A)
- IL1A (interleukin 1 alpha)
- IL1B (interleukin 1 beta)
- IL1R1 (interleukin 1 receptor type 1)
- IL2 (interleukin 2)
- IL4 (interleukin 4)
- TGFB1 (transforming growth factor beta 1)
- TNF (tumor necrosis factor)
